heparan sulfate proteoglycan biosynthetic process
Xenopus tropicalis, Gene Ontology annotations

The chemical reactions and pathways resulting in the formation of heparan sulfate proteoglycans, which consist of a core protein linked to a heparan sulfate glycosaminoglycan. The heparan sulfate chain is composed of the repeating disaccharide unit beta-(1,4)-N-acetyl-D-glucosamine-alpha-(1,4)-hexuronic acid, the former being either sulfated or deacetylated on its amino group as well as sulfated on one of its hydroxyl groups, and the latter being e a mixture of sulfated and nonsulfated D-glucuronic and L-iduronic acids. Heparan sulfate chains are covalently linked to serine/threonine residues (O-linked) of the core protein via a tetrasaccharide linker sequence (xylose-galactose-galactose-glucuronate).

Identifier: GO:0015012
Synonyms: heparan sulfate proteoglycan anabolism; heparan sulfate proteoglycan biosynthesis; heparan sulfate proteoglycan formation; heparan sulfate proteoglycan synthesis; heparan sulphate proteoglycan biosynthesis; heparan sulphate proteoglycan biosynthetic process
Parent terms: is a proteoglycan biosynthetic process; is a heparan sulfate proteoglycan metabolic process; is a protein O-linked glycosylation via xylose
Aspect: biological process
Evidence codes: IBA biological aspect of ancestor; IEA electronic annotation; ISS sequence or structural similarity

Genes annotated directly (1):
- ndst1 (N-deacetylase/N-sulfotransferase (heparan glucosaminyl) 1): acts upstream of or within, ISS; IEA | involved in, IBA

Genes annotated directly: acts upstream of or within, IEA | involved in, IBA (6):
- glce (glucuronic acid epimerase)
- ndst2 (N-deacetylase/N-sulfotransferase (heparan glucosaminyl) 2)
- ndst3 (N-deacetylase/N-sulfotransferase (heparan glucosaminyl) 3)
- ndst4 (N-deacetylase/N-sulfotransferase (heparan glucosaminyl) 4)
- xylt1 (xylosyltransferase I)
- xylt2 (xylosyltransferase II)

Genes annotated directly: acts upstream of or within, IEA (5):
ext1, ext2, extl3, hs3st1, hs3st1l

Genes annotated directly: involved in, IBA (4):
hs2st1, hs6st1, hs6st2, hs6st3
